GO term: acetyltransferase activator activity
Species: Candida dubliniensis CD36
Database: Gene Ontology annotations
Description: Binds to and increases the activity of an acetyltransferase, an enzyme which catalyzes the transfer of an acetyl group to an acceptor molecule.
Identifier: GO:0010698
Synonyms: acetyltransferase stimulator activity
Parent terms: is a enzyme activator activity
Aspect: molecular function
Evidence codes: IEA electronic annotation

Genes annotated directly (1):
- CD36_51730 (peptide alpha-N-acetyltransferase complex A subunit): enables, IEA
